Organism: Homo sapiens
Source: Harmonizome dataset GO Cellular Component Annotations 2023
Set type: cellular component
Association: gene-cellular component associations from curated gene annotations
Measurement: association by literature curation

Genes (1196):
RPL26 VRK1 EIF2AK2 TMA16 FANCD2 NSUN5P2 TUBA4A ARHGDIB RPS3A DNTTIP1 FBXO11 CD1E UBLCP1 TP53 TNIK ILF2 CIPC SUMO1 TNFSF13B SAPCD2 TTC3 POMT2 POP4 NKRF ADAD1
NRXN1 UTP23 NAA10 AURKA S100A16 CASK RAB40A RPL36AL COIL EDA HASPIN DOCK4 MBD5 EN2 ZEB2 BRWD1 ACTG1 UBE2T GAPDH GTF2H5 TAF1 MRPL40 FAM32A VCX3A MARK1
ZFP91 DBNL ADD1 DDX47 MYL2 ZFP69B NOC4L ZNF771 PRMT6 ZNF554 NRDE2 FGR ZCCHC8 RBM19 KRR1 CENPH SAXO1 LDB2 KATNAL1 MPHOSPH10 KIF2B RBMY1A1 RPS5 BCAP31 GTF2B
RGS14 LLGL1 ZNF655 ARL4A ANKFN1 S100A8 POLA1 PNPLA1 WDR75 RRS1 NOVA1 POLR1E ARID4A CIDEC CCNT1 CALD1 RPAP2 PTPRM SLBP UTP20 P4HB CCND2 NF2 NOL10 PELP1
TRAIP RPL27 CNN1 SPG11 ANG PYCARD INKA2 CES1P1 SNAPC5 NUP153 AFG2A AURKC GIMAP2 NOLC1 RECQL4 ABT1 RAB40C LIN28A ATM GNL3 CSNK1A1 FUS RAP1B DCUN1D5 RAC3
MSN RAC1 PDHA2 PML LPXN FILIP1 ADD3 RELA G0S2 PLIN1 CCNY RBPJ SDHA TENM1 H1-10 MZT2B ADIG PNKP GET3 INCENP REXO4 HINFP CIMAP1C NANOG PHF6
ENDOV ARID5A CFAP58 DIAPH2 CCNO ZCCHC9 NPM2 PPM1D ZNF16 VPS13C LRRC10 STK24 EXOSC3 MRTO4 RNF20 MXI1 CDC42BPA XPC CDCA7L ASAP1 WASHC2C TAF1D E2F5 NEFH TSPYL1
APTX TRA2A SHROOM3 SEPTIN12 GZF1 CHD7 MRPS15 PPP1CC BATF3 ETV6 ALDH3B2 ALKBH2 RPS14 TEX12 RPL13A ANXA11 WDR74 PLIN5 ARFIP2 ANAPC11 ZPR1 EXOSC5 RRN3 UCHL5 GJB4
PNPLA3 PHF8 PIDD1 SYNE1 MBD6 MSH4 RPS25 BCKDHB SYCE2 ZNF593 TSPYL2 TAF5 TPM3 LRWD1 CES1 SNTG1 ZFYVE1 CPNE3 FANCE MYCL SHQ1 NUFIP1 SMC3 MDN1 CSNK1D
MYBBP1A WDR3 VCP SHROOM2 SNAPC1 RBM7 WDR43 NUSAP1 MAD2L1BP WDR12 RRP8 SMG6 SETD7 GNAI1 FRMD3 RBM4 DYRK4 MPHOSPH6 NIFK CDK8 RPS27 SLC30A5 SMTN LOC101929977 CD180
DNTTIP2 S100A9 CHD3 SH3PXD2B RRP7A RARS1 CAMTA1 TAOK2 SMC1A PDLIM1 TBCC HSD3B7 NBN WDR46 SURF6 CDC6 TPM1 MRPL13 HNRNPA1 NEDD4 TERF1 STON2 MFHAS1 SAC3D1 FBXL22
POLR1A KAT6A EPB41L4A RBBP5 ADAD2 MYCN NCK1 CDK5RAP3 H1-8 ZFX SF3B3 MYC SCD CDC20 RPP38 NOAZFP RPS10 PRC1 GEMIN4 FMN2 PNPLA4 ATXN3 DDX50 NOP16 KRT16
CBX1 RRP9 DYRK2 RRP1 HOMEZ APEX1 CTDP1 ZW10 ZNF202 RPL11 RPS23 PAFAH1B2 PLIN4 NGDN RPF2 NIN NOL11 NKX2-1 AIFM2 HSD3B1 SPATA22 EXOSC2 HSF2BP OSBP RIPK2
SRSF9 XPO1 SMC2 LETMD1 MNX1 CAPG BMS1 NEDD9 RPL5 MAK16 USP36 SUV39H1 RPS6KA3 AKAP9 PARVG ABHD14B CFAP276 FMR1 PTK2 BCL6 ACSL3 JUP TRAF7 EXOSC9 MAPRE1
STAG1 VHL SDR16C5 GNL2 VCL KATNA1 ARHGDIA SYCP1 NOL9 IGF2BP3 METTL1 SNU13 SCAF11 GSN RPS27A DDX21 TP53TG5 HILPDA KLF6 ACTN2 FAAH2 SFR1 LSM6 METTL5 ISG20
FANCG RSAD2 PDK3 ZBED6 ZMYND8 RHOG RDM1 RPS19BP1 MED1 TCOF1 ANK1 ZNF506 HOXD9 DBN1 MCIDAS ERCC6 PARP10 GTPBP4 CIAO2B RIPOR2 NR5A1 EXOSC4 PDCD11 CNN2 NRIP1
HSPA14 ABHD5 RPS4X TRIP13 GTF3C1 MIF4GD ABCC4 ACSL5 TULP3 RBMY1E PSRC1 TARDBP RPS6KA6 AGPAT5 RRP1B ATXN1 UBXN8 KAT5 MCF2 DIMT1 KIF23 PES1 MAPKBP1 PPID CDK4
TSG101 DYRK1B ELL3 THAP2 UTP11 CPT2 RCN2 DNAJB9 PDHA1 ATP8B2 INTS4 CSTB PPM1E CAPZB SLC30A9 CENPF DNAJC2 BSCL2 MORF4L2 MYO10 PAX9 POLR1B EMG1 FBXO25 EXOSC1
ABTB1 ALOX15 ALDOC ZNF354A RAB18 KANK3 AKAP11 CEP152 UTP15 REXO5 PLK3 UXT TOP1 NOL6 CDC14A POLR2A RIOX1 DHRS3 FLNA HSD3B2 HEPACAM2 DEK CPS1 MRPS12 TRIM27
LLPH PLEKHN1 UTP25 HORMAD2 SBDS HIRIP3 PPP1R7 FSCN1 BYSL TRIM41 C2CD4A ZNF175 CCDC146 LARP4B SNAP25 PDS5A ZNF692 IFI35 DIS3 TUBGCP3 CAPZA1 MCM7 BUB1B LPCAT1 TRAF6
TCEA1 PUM3 JPT1 DDX53 LDOC1 CDCA5 RPL36 DDX11 CYLD FOXM1 RECQL5 KLHL7 CUTC ARHGEF2 HDHD3 RBM15B UPF3B PRR19 ZAR1L KLLN ITPKB UTP14A BIN2 RARA TSR1
JMJD6 SDCBP2 SPTY2D1 TSC1 WASF1 KLHL41 S100A13 EXOSC6 UBTF RAD17 NUDT16 GCN1 ACTB CKAP5 POLR1G NOM1 PKP4 GOLGA3 RPL19 DDX56 L3MBTL1 EPB41L4B RRP36 TWIST2 RIOX2
PDS5B CHAMP1 EEF1AKMT3 NLRP1 RPS9 BAZ2A CASP2 IFI16 GET4 POP7 NUCKS1 DDX5 RSL24D1 MDC1 GPER1 NWD1 FOXI1 XPO6 DCAF13 ZNF276 FSCN3 CENPB LPCAT2 SCCPDH ZNF397
UTP18 FBLL1 RPL34 SACK1D NOS1 VPS13A MRPS27 HJURP MYSM1 FRMD5 TUT4 DEUP1 BUD23 PPP1R12A UVSSA CNOT7 PHLDA1 SNAPC3 TCIM SIRT2 COX7A2L TOP2B SLC29A2 ADAM8 STAG3
CASP8 UTP6 GABRG3 KIF9 FAAP20 INO80E PLEKHM1 PHF1 NACC2 MRPS7 BIN1 CDCA2 BRCA1 PA2G4 SMARCA5 DYNLT4 RACGAP1 DNAI1 ERGIC2 PWP1 FXR1 RPP14 DEDD TCHH MEAK7
ARL2 FHOD3 NOL8 SENP3 SDCBP CDC27 NMD3 NOP53 STAT1 FAM193B ABCB8 TBL3 BLM DDX18 RAN DHX37 RBL2 EMX1 PLIN2 CR1 RPS7 INO80B P3H4 ABL1 AOPEP
BRME1 WDR82 ARFGEF1 MCM2 NSUN2 CSPP1 RPS3 SDAD1 BRIX1 CIMAP1A PDLIM4 DDX28 LYAR ILF3 LDAH UPF3A DYRK3 CYB5R3 HABP4 CASP1 BMAL2 DDX27 RAB7A NUDC MMS19
FABP4 RBIS ERCC4 THUMPD3 SPATS2L DCTN3 URB2 SIRT7 SF3B1 WDR55 TXN2 HNRNPR CCAR2 SERPINB13 RPL15 CMAHP CKAP4 GON7 CTTN MRPS9 MBIP PIN4 SET KDM7A SEPTIN14
SPRY2 COG7 CCDC78 POLN HMGB2 GNAI3 FBXO5 NPM1 ZCCHC4 MDM2 PREPL ZFC3H1 KATNB1 SUZ12 DHX33 CAPN3 SRP68 ERI1 SAP30L L3MBTL3 TUBG1 AK5 DUX4L1 ZNF622 RECQL
SMUG1 KANK1 MVP RPL9 MYO1E ZBTB33 UTP14C AGTPBP1 POU2F3 AKAP4 EML3 RAB5C ADAR STPG3 DEDD2 EPB41L5 CIDEA GLE1 ABHD4 PIH1D1 PLSCR1 PRDM5 AFG2B TERT WEE1
SELENOO ORC4 AKAP8 TTK EBNA1BP2 NOP2 DHX9 CLOCK RPL23A ANAPC7 PRDM1 CLTC SNX15 MAPK1 ZZZ3 FTSJ3 KATNAL2 EHD1 GPRC5B PNPLA5 KIF20A RNF169 RCC1 GLI3 RPL35
ESCO2 GLI2 URB1 ZAR1 KIF16B PRKRIP1 NIP7 CDC14C MED27 FGF18 NUB1 GNL3L RHNO1 RPL7A MPZL2 CENPE RBM28 PNMA1 FSAF1 TUT1 NOC3L XRN2 RBMX2 AIRIM ATXN1L
COX10 CTDNEP1 ANP32B NUMA1 WDFY1 RNF213 HTD2 SCN5A RPL13 RMP64 ERCC2 SMARCA4 HOXA13 TRAPPC13 TPX2 TMEM179B FEN1 SYCE3 STAG2 VIM VMP1 ANKRD53 SRPK2 CIAPIN1 RETREG1
DDX20 CEP85 NUCLEOLIN CCT3 RPL17 KRT1 KATNBL1 PANO1 TFIP11 HSPB1 EEF1A1 BNIP2 E2F8 MACROD2 DFFB RGCC DDX23 HSD17B11 TUBB4B CBX3 DDX55 OSBPL2 SETD2 XRCC6 CHP2
CCDC137 EPB41L3 HIP1 TAF1C OASL ADD2 BCL2L10 DNAJC21 PSMD10 EPB41L2 PYHIN1 CMPK1 RPL3 WASHC2A SYCE1 RPS6 GRWD1 LCP1 MAPK3 S100A12 STOM RPS18 SIRT1 KRT77 LRRC27
TRMT10A RAD51AP1 HTRA2 BASP1 ANAPC5 ADARB1 CAPRIN1 SUB1 PNO1 USP17L24 SELENBP1 ROCK2 GIMAP7 CDKN1A LIPE BOP1 CDK5RAP2 TEX11 DYNLL2 SPIN1 KIF11 ACTR6 ZC3H14 WAPL FIG4
NOC2L ATR NLRP5 ITPKA MAGED2 HMMR CENPP FAF2 PLIN3 MCRS1 N4BP1 FCF1 SETMAR NOP58 RRBP1 DDX24 ANXA2 SURF2 MOB2 DGAT2 IQSEC1 HORMAD1 EXOSC8 TBCA PAK1IP1
POP1 AEN EPB41 PRKDC CEP295 ARL14EP C1orf146 GCFC2 FERMT3 YY1AP1 NOD2 RCL1 HINT1 RORA PCDH1 DDRGK1 CRADD PIK3CB AMBRA1 TOP2A DDX54 TAF13 TRIP6 MAEA PRUNE2
VPS51 NSDHL VCX SALL1 PLA2G4C XRCC5 DYNLL1 POP5 SETSIP ITGB4 MZT2A TEC FRG1 CTCF SRSF5 EWSR1 CLU RPL4 TRIM68 RPL18 FHOD1 PINX1 RPL7 PIM1 BEND3
ZNF207 CCSAP RPL10L PIMREG NOP14 LIN28B METTL18 PODXL TUBB2A CYB561A3 EIF4EBP2 VCX3B MPHOSPH8 LTB4R2 MAP1S NSUN5P1 CDYL RBM34 TOPBP1 WDR36 ATF3 CDC42BPG GEMIN2 NOL12 MRM2
ETV4 BICD1 CIMAP1D GORAB RSL1D1 ZNF146 BAZ1B OR6C6 IDH3G ZNF300 PCLO PKMYT1 KRI1 POLGARF CDKN2AIP FBL IER5 PARP1 EIF4A3 KIAA0319L PTBP1 WRN SPTBN1 MARS1 SH3PXD2A
CIDEB SHLD1 EPB41L1 MAD2L2 LDB3 SHLD2 RPS17 RASL11A MZT1 ALOX15B TXK ADARB2 TUBG2 ESCO1 SIRT6 ASIC2 ZNF346 CLDN11 ZBTB14 TENT4A MLH1 RPS2 KIF20B CLN6 UTP4
CCDC110 SRP19 MEAF6 PTPN6 REPIN1 SKP2 RAD21L1 HEATR1 EDF1 CCDC86 TAF1B SPPL2B MCM3 CDCA8 RUNX3 RPS13 EPPK1 DDX31 MACF1 REXO2 SDHAF2 RPL3L SOX30 EIF4G3 NAA50
IGF2BP2 PYM1 GRB2 SERP1 RRP12 HAUS7 PINK1 DKC1 NLE1 MRPS31 RPS19 LRRFIP1 SPICE1 C18orf32 PARN TPM4 SMARCB1 PLK1 TAF15 MKI67 MNDA NFX1 JTB EIF6 CAV1
MTX2 AATF DYRK1A LRPPRC RHOF ROCK1 PYDC2 PPM1B CNTD1 LSS XRCC1 NPM3 ITGB1BP1 IPPK VCAM1 MACROH2A1 CDC42BPB EID3 MTCL1 DMC1 CEMIP2 ZC3H12A NEK11 EXOSC10 KAT7
ACSL4 TENT4B SHOC1 MAGI1 SRP54 RGS12 SIX1 HP1BP3 GPRC5A MAD1L1 RAD21 PARP2 DCTN1 KIF2A WDFY3 GYS2 UTP3 DCX CIMAP1B DSN1 NOL7 PLK4 RABGEF1 NSUN5 C1D
NARF SYN1 HSD17B13 PNPLA2 ACADVL EXOSC7 ZFY SPC24 PPL CDC14B SASS6 DGKQ ELP3 DOC2A KANK4 ZCCHC7 CBX5 MTUS1 NVL EEF1E1 AURKB UBE2G2 GPATCH4 METTL22 INTS7
RBMY1F RPS11 CTCFL LDAF1 RBMY1B MCM10 AUP1 CLTCL1 RAB3GAP1 NAT10 EPB42 NOP56 SAXO2 RDH10 OARD1 H1-5 LOC100133315 KIF2C C6orf89 IRAK1 SNRNP35

Gene list: intracellular non-membrane-bounded organelle
Organized structure of distinctive morphology and function, not bounded by a lipid bilayer membrane and occurring within the cell. Includes ribosomes, the cytoskeleton and chromosomes. (Gene Ontology, GO_0043232)
Link: http://amigo.geneontology.org/amigo/term/GO:0043232
